Regulator (lncRNA or gene): CIR
Species: Homo sapiens
Database: LncTarD

Negatively regulated targets (1):
- ATOH8 (atonal bHLH transcription factor 8): Osteoarthritis, epigenetic regulation, cell differentiation(+); PMID 33546582
